congenital bile acid synthesis defect 3
Rattus norvegicus, Rat Genome Database disease ontology annotations

A congenital bile acid synthesis defect characterized by intrahepatic cholestasis, malabsorption of fat and fat-soluble vitamins, and increased serum bilirubin that has material basis in homozygous mutation in the CYP7B1 gene on chromosome 8q12.

Identifier: DOID:0111070
Synonyms: CBAS3; Congenital Bile Acid Synthesis Defect Type 3 (CBAS3); oxysterol 7-alpha-hydroxylase deficiency
Parent terms: is a congenital bile acid synthesis defect
Evidence codes: ISO sequence orthology

Genes annotated directly (1):
- Cyp7b1 (cytochrome P450 family 7 subfamily B member 1): ISO from CTD; ISO from OMIM; ISO from ClinVar PMID:17503452
